Organism: Homo sapiens
Source: ChEA3 tissue library, fibroblast
Content: genes co-expressed with the factor in samples of this tissue

Co-expressed genes (300):
CYP46A1, CABP4, BICDL1, IKZF3, RP13-198D9.4, MEFV, SACK1F, TMPRSS7, ERN2, PRR19, SLC30A2, CLEC4M, TMEM105, CYP2B7P, ZNF486, RP11-515E23.1, PRR27, ZNF121, MDS2, RP11-307A17.2, CFAP97D1, SLC13A5, PCDH11X, CLEC7A, ZBTB3,
NUP42, RP5-961K14.2, NANOG, RSPH10B2, FAM9C, MAP4K1, CALN1, CTD-2521M24.4, RSPH10B, ADAM29, CATSPERG, MKRN3, DRC12, YWHAQP5, CCL22, TNFSF14, ZNG1A, ZNF681, LRRC37A7P, RP1L1, ARHGAP8, ADGRG2, MYCBPAP, ATCAY, ZNF157,
NLRP12, ASB18, TPTE2P2, RP11-153I24.5, PRSS40A, RP11-383G10.3, CEACAM22P, ZNF345, PTPN2, CFAP221, PMCHL2, PDE3B, ABHD18, RP11-572P18.1, SLC14A2, AL354828.2, LRMDA, INGX, PCDHB11, BNIP3P28, DNAAF1, NME7, SHROOM4, CTC-281F24.3, PYHIN1,
ACOXL, QTRT2, UBE2Q2P1, SH2D3A, TBC1D27P, CHP1, RP11-466F5.6, MROH7-TTC4, GRTP1, RP11-288E14.2, VSIG1, AGXT, REST, C5AR1, GUSBP3, RP11-492D6.3, A2ML1, CLLU1, RP1-223D17.1, FUT9, PTPN7, PKIB, C2orf92, RCSD1, BNIP3P37,
RP11-346I3.2, AC007347.1, SYNJ2BP, C2orf81, RIMKLA, GFI1B, TRPM8, RP11-283C24.2, FAM221A, ZNF169, VAV1, ZNF850, RP3-449O17.1, AKR1D1, SLFN12L, MAST1, TMEM52B, PHYHD1, EIF4EP2, TCF23, GGT6, ZNF620, RP11-551L14.4, PSG10P, SNRPEP2,
DRC8, LINC02210, DMBT1L1, CTNNA2, CSTL1, HYAL4, CYP1A2, TPRXL, CRYZL1, ANKLE1, ZNF675, RP11-231P20.2, TLR10, GPR82, HMGB1P39, APOC1P1, TTC22, SIDT1, SLC52A3, CELA2A, AC005086.2, RPH3A, FCN1, IRF5, ZNF677,
FBXO24, AL645728.1, ATP5F1EP2, RP11-583F2.1, ZNF665, RP11-49K24.6, IYD, CCDC88B, KCNE1, WNK3, CH17-60O17.11, IGHVII-44-2D, MYO1F, ACTR3C, PCDHA4, CD22, SPATA6L, AL353898.1, TTLL10, SLC47A2, RAP2B, LRRD1, HELB, ANXA13, LRRTM4,
FAM110C, AKR1B15, ZNF626, CYP20A1, PLIN5, HSPB3, ZNF788P, HRG, CLEC4C, ZNF19, AEBP2, RP11-321C24.4, CD300LD, ACER1, GP2, WNT9B, ZFP14, ZNF814, CCDC30, HSCB, AGBL4, CTCFL, MRPS17P1, MYO5C, NOS2P3,
RASGRP4, ZNF567, ZNF724, DNAJC22, AP002962.1, TSLIG3C, ADGRV1, MPV17L, GTF2H2, CACUL1, PRAM1, ZNF483, NCR1, ZNF43, CSNK1A1, PRRG4, SEC14L4, SGK3, FAM227A, ARHGAP15, LSM12, TMEM33, SYTL1, ATP1A4, TASL,
DCP2, NCMAP, FUT6, MKRN9P, MARCKS, NR5A2, DHODH, ZNF716, ABHD1, C4BPB, RAB3IP, RNF125, CRIPTO3, SLC26A8, CARD14, ZNF141, MOG, SYCP1, EPPIN, FCRL2, CCDC150, STYX, KRT42P, KCNA7, NOL9,
TMEM170A, DGKB, ZNF785, TMCO2, OTUD6A, SENP7, TAS2R4, CCDC159, RP3-476K8.4, LINC03042, NYAP2, PHACTR2, PTCHD1, SCFD1, RP11-244E17.1, B3GALT1, GPAA1P2, TCERG1L, ZNF124, PCDHGA8, COX7B2, SPN, COL28A1, NOS1, ESR2,
PNLIPP1, OPRD1, TMPRSS11BNL, AC156455.2, PLCXD1, TSPYL3, SGSM1, BAG4, RP11-74M13.4, CHD9, CATSPER2P1, ODCP, C6orf62, ZNF793, TBL1XR1, ZNF969P, STRC, CTB-134H23.3, ZNF571, C1orf56, CFAP107, MIER1, SLX4IP, APIP, CHMP4C

Transcription factor: ZNF69 (zinc finger protein 69)
